Gene list: Thyroxine
Species: Homo sapiens
Database: Enrichr library PhenGenI Association 2021
Set type: genes mapped to variants associated with a trait
Resource: https://www.ncbi.nlm.nih.gov/gap/phegeni

Genes (50):
AADAT, ADGRB3, AIPL1, ARHGAP22, ARHGEF26-AS1, ATXN1, BBS5, CGN, CS, CUX1, DIO1, FBXO15, HACE1, HSP90AA6P, JAZF1, LHX3, LINC00114, LINC00457, LINC02877, LOC101927668, LOC101929371, LOC102724443, LPCAT2, MIR3688-2, MIR4693,
MIR548AV, MRGPRX3, MTND1P36, NPM1P10, NR3C2, PAN2, PDGFD, PIMREG, PITPNM3, PMM2P2, PTCSC2, RGS7, RPL18P8, RPL21P42, RPL7AP56, RPS14P7, SDHDP1, SLC12A6, SLC24A3, SMOC2, STAT2, TACR3, TUFT1, VDAC1P12, ZGRF1
